Set: SM(d18:0/22:2(13Z,16Z)(OH))
Species: Homo sapiens
Database: Harmonizome dataset HMDB Metabolites of Enzymes
Link: http://www.hmdb.ca/metabolites/HMDB13467
Set type: metabolite
Association: protein-metabolite associations by manual literature curation
Measurement: association by literature curation

Genes (50):
- B3GALT5 (beta-1,3-galactosyltransferase 5)
- B3GAT1 (beta-1,3-glucuronyltransferase 1)
- B3GNT5 (UDP-GlcNAc:betaGal beta-1,3-N-acetylglucosaminyltransferase 5)
- CD1A (CD1a molecule)
- CD1B (CD1b molecule)
- CD1C (CD1c molecule)
- CD1D (CD1d molecule)
- CD1E (CD1e molecule)
- CPTP (ceramide-1-phosphate transfer protein)
- ENPP7 (ectonucleotide pyrophosphatase/phosphodiesterase 7)
- GBA2 (glucosylceramidase beta 2)
- GBGT1 (globoside alpha-1,3-N-acetylgalactosaminyltransferase 1 (FORS blood group))
- GLTP (glycolipid transfer protein)
- GLTPD2 (glycolipid transfer protein domain containing 2)
- GM2A (ganglioside GM2 activator)
- GPAA1 (glycosylphosphatidylinositol anchor attachment 1)
- LBP (lipopolysaccharide binding protein)
- NPC2 (NPC intracellular cholesterol transporter 2)
- PIGA (phosphatidylinositol glycan anchor biosynthesis class A)
- PIGB (phosphatidylinositol glycan anchor biosynthesis class B)
- PIGC (phosphatidylinositol glycan anchor biosynthesis class C)
- PIGF (phosphatidylinositol glycan anchor biosynthesis class F)
- PIGG (phosphatidylinositol glycan anchor biosynthesis class G (EMM blood group))
- PIGH (phosphatidylinositol glycan anchor biosynthesis class H)
- PIGK (phosphatidylinositol glycan anchor biosynthesis class K)
- PIGL (phosphatidylinositol glycan anchor biosynthesis class L)
- PIGM (phosphatidylinositol glycan anchor biosynthesis class M)
- PIGN (phosphatidylinositol glycan anchor biosynthesis class N)
- PIGO (phosphatidylinositol glycan anchor biosynthesis class O)
- PIGP (phosphatidylinositol glycan anchor biosynthesis class P)
- PIGQ (phosphatidylinositol glycan anchor biosynthesis class Q)
- PIGS (phosphatidylinositol glycan anchor biosynthesis class S)
- PIGT (phosphatidylinositol glycan anchor biosynthesis class T)
- PIGU (phosphatidylinositol glycan anchor biosynthesis class U)
- PIGV (phosphatidylinositol glycan anchor biosynthesis class V)
- PIGW (phosphatidylinositol glycan anchor biosynthesis class W)
- PIGX (phosphatidylinositol glycan anchor biosynthesis class X)
- PIGY (phosphatidylinositol glycan anchor biosynthesis class Y)
- PIGZ (phosphatidylinositol glycan anchor biosynthesis class Z (Gwada blood group))
- PLCD3 (phospholipase C delta 3)
- PLEKHA8 (pleckstrin homology domain containing A8)
- PLEKHA8P1 (pleckstrin homology domain containing A8 pseudogene 1)
- PSAP (prosaposin)
- SAMD8 (sterile alpha motif domain containing 8)
- SGMS1 (sphingomyelin synthase 1)
- SGMS2 (sphingomyelin synthase 2)
- SMPD1 (sphingomyelin phosphodiesterase 1)
- SMPD2 (sphingomyelin phosphodiesterase 2)
- SMPD3 (sphingomyelin phosphodiesterase 3)
- SMPD4 (sphingomyelin phosphodiesterase 4)
